Disease: Gaucher's disease type II
Species: Drosophila melanogaster
Database: Alliance of Genome Resources disease annotations
Description: A Gaucher's disease characterized by rapid neurologic deterioration with cranial nerve and extrapyramidal tract involvement that has material basis in homozygous or compound heterozygous mutation in the GBA1 gene on chromosome 1q22.
Identifier: DOID:0110958
Synonyms: acute cerebral Gaucher disease; acute neuronopathic Gaucher disease; Gaucher disease, acute neuronopathic type; Gaucher disease type 2; Gaucher disease, type II; GD2
Parent terms: is a Gaucher's disease
Evidence codes: IEA electronic annotation

Associated genes (2):
- Gba1a (Glucocerebrosidase 1a): implicated via orthology, IEA based on GBA1 (Hsa), Gba1 (Mmu)
- Gba1b (Glucocerebrosidase 1b): implicated via orthology, IEA based on GBA1 (Hsa), Gba1 (Mmu)
